Disease: Carpenter syndrome 1
Species: Drosophila melanogaster
Database: Alliance of Genome Resources disease annotations
Description: A Carpenter syndrome that has material basis in homozygous mutation in the RAB23 gene on chromosome 6p11.
Identifier: DOID:0061098
Synonyms: CRPT1; RAB23-RELATED CARPENTER SYNDROME
Parent terms: is a autosomal recessive disease; is a Carpenter syndrome
Evidence codes: IEA electronic annotation

Associated genes (1):
- Rab23 (Rab23): implicated via orthology, IEA based on RAB23 (Hsa), Rab23 (Mmu), rab23 (Dre)
